TMEM204 (Homo sapiens): relations recorded in curated interaction databases

TMEM204 interacts with AXL (BioGRID) [PMID 33961781]; BMPR1A (BioGRID) [PMID 33961781]; CIB1 (BioGRID) [PMID 33961781]; DCAKD (BioGRID) [PMID 33961781]; FYN (BioGRID) [PMID 33961781]; OSMR (BioGRID) [PMID 33961781]; SLC12A7 (BioGRID) [PMID 33961781]; STX10 (BioGRID) [PMID 33961781].